# hsa-miR-3148

Organism: Homo sapiens
Source: Harmonizome dataset TargetScan Predicted Nonconserved microRNA Targets
Set type: microRNA
Association: target gene-microRNA associations predicted using nonconserved miRNA seed sequences
Measurement: association by computational motif search

Genes (1158):
FCER1A, FUBP1, CNRIP1, SERPINB5, HDDC2, AIRIM, TUBA1B, ZNF519, CRACD, ENTPD7, ACADSB, FAM193B, URI1, PRKDC, CTAGE1, AKR1B10, AKR1B15, RNF19B, LMNB2, TBPL1, TMEM182, AK3, CSPP1, FGF12, CCDC169,
UQCRB, GRIK1, USH2A, IFT54, SOX30, POGLUT3, PPDPFL, ANXA2R, CYP17A1, STRN, CENATAC, MYO9A, RYR2, NCK1, DENND4C, ZFYVE28, YY1, LATS1, MTAP, RPS6KA5, METTL25, EDDM3A, MFAP5, OFD1, KHSRP,
CABS1, FIP1L1, LACC1, KALRN, ZNF200, OR5B12, PRTFDC1, GTF2IRD2B, CDC6, DRC4, POLR2K, HAPLN1, SEMA3C, WIPF3, RBM45, ARHGAP12, ZNF124, PDPK1, SRPK2, RDH8, ZMYM4, GTF2IRD2, OTUD1, LDB2, CLDN16,
CLEC10A, CHMP5, ADAM10, SPART, NAPEPLD, CEP43, NFYC, SCN1A, RRM2, MTCP1, MLIP, BMS1, DNTT, PF4, DNAI7, GRK6, HSD17B13, EDN1, AKIRIN2, RBFA, ZBTB35, CBLIF, KIAA1143, LPAR6, RAD21,
SLC30A10, MT1A, TRPM7, SEC31A, C10orf90, KCTD9, ZC3HAV1L, ZNF644, SGK2, CD226, MED4, PRDX1, APCDD1, RHOJ, DHTKD1, DHRS2, EXOC5, ZNF765, ZNF761, CHDH, C1R, CCDC144NL, RTN4IP1, PLAG1, SLC2A13,
TRA2A, FAM221A, ZNF230, LRRC2, CCSER1, DCUN1D3, CNTNAP3B, CASP9, AGMAT, COLEC12, FGD5, PIGV, LIPF, PTPRJ, PAK2, VBP1, GSTCD, TMEM38B, CLEC17A, PTN, FGFBP3, CCDC47, LAMTOR2, MAGI3, MAGI2,
TYW3, LMNTD1, ANO5, JADE3, ZCRB1, SLC7A14, HOXA13, RAB3GAP2, KYAT3, TPD52L1, FAT3, COPS4, RNF128, RNF125, NANOG, BCOR, FCHO2, ARG1, TCEA1, RFX3, DMD, DACT2, VCF1, FBXO30, CAV1,
HS3ST6, HS3ST5, ABHD17C, DNAJC27, DNAJC24, STARD5, HECW1, PTBP2, IFT38, MIS12, IL31, HNRNPH3, NRG1, TET2, SAXO2, OLFML2A, ANKRD44, LARP4B, ILKAP, RASSF8, ZFP36L2, LGR4, TDRD9, CYP1B1, CXCL6,
VAMP4, HECTD1, PSMC2, GSKIP, C8orf48, PEAR1, PKD1L1, IRAK4, SEC23A, SUV39H2, GFRA1, MAGEB18, NEXN, RNF213, STK17A, ABCC9, UQCRC2, SVEP1, ARL5A, RUNDC1, LRP11, PRRG4, STXBP6, ZNF28, C1QTNF9,
TUBB2B, SPDYA, ST3GAL5, GTF2E1, ZNF681, ZBTB21, SDR16C5, RTL8A, TRIOBP, ASB4, LYPLAL1, SF3B6, MGAT4A, ADPRHL1, C3AR1, USP7, SUCLG2, PHF20L1, SELENOT, LPCAT2, SORBS1, NUCKS1, ELP4, ZNF658, ANKDD1A,
SLC4A8, LRP8, MAP4, RHBDL3, TTC13, AADAT, HMCES, CD55, ZNF786, TADA2B, PSMD4, PTAR1, ATOSA, MRPS27, SVIP, MPZL2, COL11A1, KCNJ10, SLC71A2, GPNMB, DLG4, TOMM7, ZNF407, ZNF648, BMERB1,
ACADM, CCDC82, ATRAID, MPP4, KDM5B, RSPH3, GMNC, KIF27, DPPA5, MIDN, NME1, IL5RA, HYAL3, TTC39B, NEK11, LRRTM4, TMEM25, VTA1, PDE6A, RELL1, UPRT, NUSAP1, PTMA, SACM1L, TMEM14A,
ZNF850, LRFN3, OAS2, PTPRS, ZNF280D, CCNG2, AGT, PPP4C, PTP4A2, PRKCE, SETDB2, TLR4, BAZ2B, SLAMF7, CAPRIN1, TBX5, MYO6, PABPC5, DDX17, ARFIP1, DNAL1, MSH2, SFPQ, GDF9, CNGA1,
MRPS35, SF3B5, CWF19L1, GPR37, SUGCT, SLC22A2, CD24, YBX3, SPMIP4, LRRC7, TDP2, SULT1E1, PPHLN1, GDAP1, CDCA7, KCNN4, P2RY10, TBC1D9B, GTF3C1, IL20RA, C5orf24, UBE3C, ESYT3, RNLS, RREB1,
TBK1, GNG4, URGCP-MRPS24, ZFP69, PTGDR, LPAR4, CARD8, TSN, AP4E1, ANKUB1, CASC3, PLEKHH2, MAVS, GEMIN2, NOL10, NRG3, MS4A12, PDE8B, TSSK1B, SETD4, TMEM167B, SPTSSB, RNF39, MB21D2, SPACA1,
STK35, AFTPH, MYSM1, TSFM, HJV, HYDIN, KCNE4, RFTN2, BACH1, TGFBR1, PNRC1, TMEM71, KATNIP, ASPH, CCBE1, TMF1, OTULINL, MED7, KRT20, EPPIN, RCBTB1, ADK, LMAN1, PTPRH, TNFRSF17,
PRRG1, OLAH, SLC9A4, CYB5B, MROH5, MAGI1, SCP2, ZMYM6, RLIM, ARHGEF35, MOSPD2, CNNM4, ZNF528, SBSPON, PLA2G7, EXD1, LYSET, ENTR1, ATP10D, AMMECR1, DOCK5, SMIM15, FGG, TEX12, C15orf61,
MUC17, LUC7L, ZNF624, WDR41, IL22, NSUN3, ZSCAN1, DNAJB14, CITED2, RPA4, ACBD7, NEK4, ZP4, ZKSCAN5, RAPGEF4, ZNF211, C4orf33, UTP25, MSL3, TMEM45A, RGPD5, ASCL1, ICAM1, MAP4K3, TCF3,
ADAMTS13, EMC8, CAND1, FBXL12, TMC7, ITGB1BP2, LMBRD1, MMP28, S100A4, LATS2, RGPD6, IRS1, CA3, BRINP1, NXT2, FBXO8, XKR9, MEF2C, CCN2, KATNAL1, ZNF468, AIG1, IGFL2, ZNF492, NETO1,
PIGA, ATG2B, ADAM30, SAC3D1, RBBP8, SLC25A19, CLDN1, SNX20, CLIP4, FPGT, SUB1, SMARCA1, LRRC8C, FAABTP, BCL10, COG5, PIWIL3, MPPED2, GPSM2, MYB, KAT6B, DPP8, UFL1, SEMA4D, GBP3,
C6orf47, ITGA6, PDSS2, KRTAP1-1, PAQR9, STOM, LSM5, LY9, EPHA3, TSR1, HNRNPL, PEX5L, HLA-DQA1, PROK2, CNTD1, MRPL14, KCNT2, CBX5, SHOC2, NPTN, DDHD1, GLRX3, ARHGAP24, POC1B-GALNT4, SAP130,
ME2, GNG2, ARL14, TBCB, RAB8B, MAN2B2, CD8A, TMEM121B, ARGFX, PSMA1, GALNT4, RHOB, PITRM1, BLOC1S5, EXOC4, MACC1, SLC10A7, INTS2, CLCN3, ZFAND4, SLC39A11, FST, CFAP91, MTHFS, MCU,
SPP2, C12orf71, SNX5, HEXIM1, MARCHF6, TIAM1, STRIP2, QKI, ADIPOQ, SERP1, NETO2, SRSF3, SEC61G, PCDHB16, NHLRC3, GZMK, OPCML, HSBP1, ST20-MTHFS, ASIC2, HADH, ADD2, TSTD2, AHCYL1, AKAIN1,
VMP1, SYT9, SYT1, EPB41L2, CLINT1, HGSNAT, ARPIN-AP3S2, USP9Y, CEP120, CTSS, DLX2, PROS1, DBR1, FGA, HNRNPR, ZNF596, NOAZFP, EGR4, MRPL17, RIOX1, TWSG1, CYS1, PROSER2, HTR1F, SLC6A16,
CAMKMT, CTNNA1, SLC14A1, ZNF704, WASHC4, ABCG1, ITGBL1, GRIA3, CREM, DNAJC21, BAG5, ZNF385B, KANK1, DDX5, NRBP2, MED30, SCAND3, UAP1, KCTD4, WNT5A, DCAF12, AP3S2, OGFOD1, DGKI, THEMIS,
MYLK, SLC39A12, CHD1, PARD6B, TTLL7, PNRC2, ANKRD34B, MED14, FN3KRP, MCM4, WTAP, CCNB3, CPNE8, EHD4, TENT5C, CELF1, ENTHD1, LRRC8E, ADAMTS3, SLC60A2, WIPI2, RFT1, SOX6, ENPP6, NTRK2,
GPR4, AKAP8, SLC22A15, ERBB4, SNRPF, RAB4A, ACOT2, CALCA, ANKIB1, ORC2, FBXO22, UNC119, ZNF606, GCA, ZMYM1, FMO3, STK39, TRAPPC3L, KRTAP2-4, FLRT1, RILPL1, BLOC1S6, KBTBD8, RWDD2B, TRAPPC3,
C2orf42, DSE, LIMCH1, ERCC8, LEPROT, PKD2, PALM2AKAP2, MACO1, PATE1, GCM1, ALDH2, SZT2, AGPAT5, RAB7A, KLHL20, CLASP2, XPO1, PABPN1, ELL2, ZNF32, NCK2, TNFSF9, C8orf44-SGK3, GNAL, TCIM,
ARRDC3, NRROS, FMN2, TNFAIP1, SGK3, TNFSF10, OLFM4, BCL7A, TNFSF15, LAMC1, SERPINA10, LDOC1, KDELR3, BCL2L2-PABPN1, OSBPL1A, SLCO3A1, SAP18, NCSTN, SLC22A10, CD300E, ZDHHC15, EEF2, CCDC15, IRF4, SP140,
CATSPER2, MTMR1, DEPDC4, ARID4A, PLEKHA1, L1TD1, PPM1K, FBXO25, MS4A3, ANAPC16, OSTC, S1PR3, SRGN, ELOVL6, ZNF226, PLEKHA3, FAM149B1, BCL11A, MTCH2, SP140L, KRT32, KRT37, ZNF416, KCTD18, TLE5,
NCOA5, IDI1, ARL1, DAAM1, FDFT1, LMOD2, WDR3, BAIAP2L1, KRAS, KLHL42, ACO1, ZNF547, PRAMEF19, RGS13, WDHD1, LOC391003, ARL15, C4orf51, BAG2, TNRC6A, POU3F4, HECW2, RADIL, BRAF, RP1,
NEUROD6, CLEC2D, PDE8A, PRDM1, ILRUN, PLXNA3, DNAJA3, MYO1E, EVI5, ADAT2, URB2, ERLIN2, FOXL2NB, MTA2, TPM4, TJP2, ADAMTSL1, TRAT1, ZNF236, MRE11, MID2, SLC20A2, TBR1, ATG10, SOX14,
SNX9, NANOS2, H1-0, COLEC10, PLEKHG1, SRSF2, PLPP5, PIGK, HNF4G, KLHL32, MIER1, NIPA2, ZSWIM6, KCNG3, UNK, TAB3, IFNLR1, ZNF24, ARHGEF39, CYP4V2, PPM1B, IL1RN, CLEC6A, AMOT, LAMA4,
OCLN, UXS1, COL3A1, STMN1, STMN2, PHF14, APLP2, GORAB, ABAT, AAGAB, CAMKK2, TMEM168, SLC17A3, FKBP10, PLAC8L1, SPATA12, TFAP4, KLHL12, SLC25A33, SLC25A38, RGS7, PSG4, LHX9, IP6K3, CHST14,
CASD1, LRP2, COPS8, ISL1, AKR1B1, ANP32A, HTR1E, PHETA1, NUP210, CERKL, EFHC2, HVCN1, LLGL1, HLTF, H2AZ2, AGO3, ABCA12, GHR, TMX4, LCP2, LAMP2, ARL6IP5, FAM114A1, FAM114A2, DIDO1,
ADAM23, DIRC1, XPO7, CD36, PRPF18, CTDNEP1, CFAP53, PPP1R2, WWC1, PRPF40A, ZNF695, PHYHIPL, ALCAM, CXCL5, UBE2C, WLS, TNFSF11, RALGAPA1, PKP2, PLIN3, SEPTIN6, YES1, YTHDC1, PDE6D, ZMAT4,
VPS4A, C17orf67, SLC35D1, DMP1, VEGFD, ZSWIM2, CD48, ZBTB10, GAS1, LIX1, PAK1IP1, SLC11A2, CDS2, CASP14, DDX18, ARFIP2, TRMT13, ZSCAN30, SF3B4, ALX3, CCER1, BCL11B, CD2AP, VCAN, EVI2B,
ITCH, ZNF304, PPT1, OTULIN, PABIR3, PAM, GTF2H1, CYP4X1, HS6ST2, RBM22, ABCB5, JAK2, KLF8, ZNF548, GCOM1, CYP2C18, ANKRD6, BRD3, THAP12, LAGE3, CYBB, TMEM181, NAP1L1, SHTN1, SF1,
WBP2NL, IGSF11, AGBL4, UBR3, SNHG28, TARDBP, MMP10, CDC14B, SLC35E2A, POLI, ZNF649, PGM2L1, SPATA6L, LPGAT1, CEP126, MTX3, PTK2, HIPK3, NAPG, RAB23, COX18, ABCG5, OTUD6B, HAUS6, OR12D3,
HBS1L, DIRAS2, MARCHF1, TMEM245, FOXA1, SON, GAN, CD164, THAP5, YOD1, TYW2, SLC26A7, ENAM, STAM2, RBBP7, ASPHD2, ZNF280C, VIT, MAX, ARF6, ARGLU1, POLR2M, IVNS1ABP, PRRT2, NUP58,
GLIPR1L2, C2CD5, ABHD10, PHTF2, PDIK1L, MVB12B, LEKR1, C3orf38, CWC27, CADM1, TMEM164, DKK1, SKA2, GPC4, FANCG, NRCAM, UVSSA, CFAP65, PDZRN3, IL13, NSD3, SNX31, CREG1, ANKRD33B, F2RL2,
ZNF629, SWSAP1, GLOD4, AP3M1, KLHL4, NUFIP1, ACTR10, TIGAR, STOX1, GLRX, GSK3B, SLC67A1-AS, IL33, HMBOX1, SPIN4, PFKFB2, MAP3K7, FBN2, FNDC3A, LINC02694, RNF2, FOXJ3, NUDT11, MDM4, CEP97,
SH3RF1, KIAA0319, GFPT1, ECHDC1, NT5C2, CROT, OPRL1, CT62, LYVE1, KCNJ2, CPT1A, DUSP10, ZBTB44, CASP3, CD1E, VANGL2, GPR55, MLLT10, RPL22L1, CDK5RAP2, FEZ1, KLHL31, AGA, COL6A3, SCYL2,
CENPC, MTMR10, BLNK, SOCS4, RBMS1, SRGAP2, VPS33A, KAT6A, ENKUR, CEACAM1, GK5, USP8, SPATS2, PPP3CA, PCNX1, FSD1L, ERO1A, CRNKL1, DYNLT1, KBTBD4, MAOB, DIPK1B, TRIM6-TRIM34, KIAA1210, ENTPD2,
ODF2, STAMBP, SPATA2, FXN, NRK, ZNRF3, PEG10, UBFD1, YAF2, APPL1, TMEM59, SMNDC1, SLC7A2, COL5A1, DUT, KCTD1, SHISA3, GNB1, HOXB3, PRR27, INTS7, TP53TG3, PBX2, PIKFYVE, MDH1B,
MSI2, COL15A1, RPS6KA6, NALCN, C11orf87, ARL17A, TP53TG3B, FBXO4, EIF5B, COX20, HOMER1, THAP2, PCYOX1, RAB9A, SKIDA1, SPOCK1, VCPKMT, WDR33, UNG, FAM124A, GHSR, MAPKAP1, PA2G4, NINL, TOX3,
INSIG2, HS2ST1, NPVF, TRIM34, APOBEC3H, SLC9D1, ZC3HAV1, MYO5A

Link: http://www.targetscan.org/cgi-bin/targetscan/vert_70/targetscan.cgi?mirg=hsa-miR-3148
